spirapril pharmacodynamics pathway
Rattus norvegicus, Rat Genome Database Pathway Ontology annotations

The pathway of spirapril-target interaction and of the biochemical or physiological responses to drug. The drug is an ACE inhibitor used for the treatment of hypertension and also for other cardiovascular and kidney diseases. Genetic variations can cause differences in the response of the organism to the drug.

Identifier: PW:0001827
Parent terms: is a ACE inhibitor pharmacodynamics pathway; is a spirapril drug pathway
Evidence codes: ISO sequence orthology

Genes annotated directly: ISO from SMPDB (4):
Ace, Agt, Agtr1a, Ren
